GO term: steroid dehydrogenase activity
Species: Mus musculus
Database: Gene Ontology annotations
Description: Catalysis of an oxidation-reduction (redox) reaction in which one substrate is a sterol derivative.
Identifier: GO:0016229
Parent terms: is a oxidoreductase activity
Child terms with annotated genes: steroid dehydrogenase activity, acting on the CH-OH group of donors, NAD or NADP as acceptor (51); steroid dehydrogenase activity, acting on the CH-CH group of donors (4)
Aspect: molecular function
Evidence codes: IBA biological aspect of ancestor; IDA direct assay; IEA electronic annotation; ISO sequence orthology; ISS sequence or structural similarity

Genes annotated directly (5):
- Hsd17b11 (hydroxysteroid (17-beta) dehydrogenase 11): enables, IBA; IEA; ISO
- Rdh1 (retinol dehydrogenase 1 (all trans)): enables, IDA PMID:11562362
- Akr1d1 (aldo-keto reductase family 1, member D1): enables, IBA
- Hsd17b13 (hydroxysteroid (17-beta) dehydrogenase 13): enables, IBA
- Akr1c14 (aldo-keto reductase family 1, member C14): enables, ISO

Shown not to apply (2):
- Hsdl1 (hydroxysteroid dehydrogenase like 1): enables, ISS
- Rdh14 (retinol dehydrogenase 14 (all-trans and 9-cis)): enables, IDA PMID:12226107

Further genes annotated to more specific terms (48):
- Akr1b10 (aldo-keto reductase family 1, member B10)
- Akr1b7 (aldo-keto reductase family 1, member B7)
- Akr1b8 (aldo-keto reductase family 1, member B8)
- Akr1c12 (aldo-keto reductase family 1, member C12)
- Akr1c13 (aldo-keto reductase family 1, member C13)
- Akr1c18 (aldo-keto reductase family 1, member C18)
- Akr1c19 (aldo-keto reductase family 1, member C19)
- Akr1c20 (aldo-keto reductase family 1, member C20)
- Akr1c21 (aldo-keto reductase family 1, member C21)
- Akr1c6 (aldo-keto reductase family 1, member C6)
- Akr1cl (aldo-keto reductase family 1, member C-like)
- Cbr3 (carbonyl reductase 3)
- Dhrs1 (dehydrogenase/reductase 1)
- Dhrs11 (dehydrogenase/reductase 11)
- Dhrs4 (dehydrogenase/reductase 4)
- Dhrs7 (dehydrogenase/reductase 7)
- Dhrs9 (dehydrogenase/reductase 9)
- Hsd11b1 (hydroxysteroid 11-beta dehydrogenase 1)
- Hsd11b2 (hydroxysteroid 11-beta dehydrogenase 2)
- Hsd17b1 (hydroxysteroid (17-beta) dehydrogenase 1)
- Hsd17b10 (hydroxysteroid (17-beta) dehydrogenase 10)
- Hsd17b12 (hydroxysteroid (17-beta) dehydrogenase 12)
- Hsd17b2 (hydroxysteroid (17-beta) dehydrogenase 2)
- Hsd17b3 (hydroxysteroid (17-beta) dehydrogenase 3)
- Hsd17b4 (hydroxysteroid (17-beta) dehydrogenase 4)
- Hsd17b6 (hydroxysteroid (17-beta) dehydrogenase 6)
- Hsd17b7 (hydroxysteroid (17-beta) dehydrogenase 7)
- Hsd17b8 (hydroxysteroid 17-beta dehydrogenase 8)
- Hsd3b1 (hydroxy-delta-5-steroid dehydrogenase, 3 beta- and steroid delta-isomerase 1)
- Hsd3b2 (hydroxy-delta-5-steroid dehydrogenase, 3 beta- and steroid delta-isomerase 2)
- Hsd3b3 (hydroxy-delta-5-steroid dehydrogenase, 3 beta- and steroid delta-isomerase 3)
- Hsd3b4 (hydroxy-delta-5-steroid dehydrogenase, 3 beta- and steroid delta-isomerase 4)
- Hsd3b5 (hydroxy-delta-5-steroid dehydrogenase, 3 beta- and steroid delta-isomerase 5)
- Hsd3b6 (hydroxy-delta-5-steroid dehydrogenase, 3 beta- and steroid delta-isomerase 6)
- Hsd3b9 (hydroxy-delta-5-steroid dehydrogenase, 3 beta- and steroid delta-isomerase 9)
- Nsdhl (NAD(P) dependent steroid dehydrogenase-like)
- Rdh16 (retinol dehydrogenase 16)
- Rdh16f2 (RDH16 family member 2)
- Rdh19 (retinol dehydrogenase 19)
- Rdh5 (retinol dehydrogenase 5)
- Rdh7 (retinol dehydrogenase 7)
- Rdh8 (retinol dehydrogenase 8)
- Rdh9 (retinol dehydrogenase 9)
- Sdr42e1 (short chain dehydrogenase/reductase family 42E, member 1)
- Sdr42e2 (short chain dehydrogenase/reductase family 42E, member 2)
- Srd5a1 (steroid 5 alpha-reductase 1)
- Srd5a2 (steroid 5 alpha-reductase 2)
- Srd5a3 (steroid 5 alpha-reductase 3)
